Organism: Homo sapiens
Source: miEAA, NPInter mature

microRNAs (6):
hsa-miR-181b-5p, hsa-miR-181d-5p, hsa-miR-4262, hsa-miR-181a-3p, hsa-miR-181c-3p, hsa-miR-16-1-3p

microRNA set: ZNF791
